Disease: partial lipodystrophy
Species: Rattus norvegicus
Database: Rat Genome Database disease ontology annotations
Description: A lipodystrophy that is characterized by partial loss of adipose tissue.
Identifier: DOID:0080299
Synonyms: APLD; Barraquer-Simons Syndrome; Lipodystrophy, Cephalothoracic Type; partial lipodystrophy, acquired; progressive partial lipodystrophy
Parent terms: is a lipodystrophy
Child terms with annotated genes: familial partial lipodystrophy (12)
Evidence codes: ISO sequence orthology

Genes annotated directly (1):
- Lmnb2 (lamin B2): ISO from CTD; ISO from OMIM; ISO from ClinVar PMID:17576681

Further genes annotated to more specific terms (12):
- Zmpste24 (zinc metallopeptidase STE24)
- Cidec (cell death-inducing DFFA-like effector c)
- Pparg (peroxisome proliferator-activated receptor gamma)
- Plin1 (perilipin 1)
- Lipe (lipase E, hormone sensitive type)
- Akt2 (AKT serine/threonine kinase 2)
- Plaat3 (phospholipase A and acyltransferase 3)
- Adra2a (adrenoceptor alpha 2A)
- Lmna (lamin A/C)
- Cav1 (caveolin 1)
- Notch3 (notch receptor 3)
- Cela2a (chymotrypsin like elastase 2A)
